Curated Gene Ontology annotations of one organism
Evidence codes: ISS sequence or structural similarity

inner ear development (biological process, GO:0048839)
- MSX1 (Homeobox protein MSX-1): involved in, ISS

melanin biosynthetic process (biological process, GO:0042438)
- ASIP (Agouti-signaling protein): involved in, ISS

negative regulation of adenylate cyclase-activating G protein-coupled receptor signaling pathway (biological process, GO:0106072)
- ASIP: involved in, ISS

negative regulation of gene expression (biological process, GO:0010629)
- MSX1: acts upstream of, ISS

negative regulation of odontoblast differentiation (biological process, GO:1901330)
- MSX1: involved in, ISS

nose development (biological process, GO:0043584)
- MSX1: involved in, ISS

positive regulation of cell cycle (biological process, GO:0045787)
- MSX1: involved in, ISS

positive regulation of odontogenesis (biological process, GO:0042482)
- MSX1: involved in, ISS

regulation of odontogenesis (biological process, GO:0042481)
- MSX1: involved in, ISS

roof of mouth development (biological process, GO:0060021)
- MSX1: involved in, ISS

extracellular region (cellular component, GO:0005576)
- ASIP: located in, ISS

nuclear periphery (cellular component, GO:0034399)
- MSX1: is active in, ISS

nucleus (cellular component, GO:0005634)
- MSX1: located in, ISS

plasma membrane (cellular component, GO:0005886)
- MC1R (Melanocyte-stimulating hormone receptor): located in, ISS

receptor antagonist activity (molecular function, GO:0048019)
- ASIP: enables, ISS

transcription cis-regulatory region binding (molecular function, GO:0000976)
- MSX1: enables, ISS

type 1 melanocortin receptor binding (molecular function, GO:0070996)
- ASIP: enables, ISS

Organism: Leontopithecus rosalia
